Relations of Homo sapiens GPR119 in MSigDB transcription factor motif sets, through Pathway Commons

GPR119 has its expression controlled by HSF1; MEIS1; MIF; NF1; NKX2-1; PAX4; POU2F1; RFX1; TCF3; ZEB1.